trachea formation
Homo sapiens, miEAA, miRPathDB GO Biological process mature

microRNAs (13):
hsa-miR-101-3p, hsa-miR-130a-3p, hsa-miR-181a-5p, hsa-miR-196b-5p, hsa-miR-214-3p, hsa-miR-34a-5p, hsa-miR-34b-5p, hsa-miR-34c-5p, hsa-miR-449a, hsa-miR-494-3p, hsa-miR-550a-3p, hsa-miR-7849-3p, hsa-miR-9-3p
